PAXIP1
Homo sapiens, Harmonizome dataset Pathway Commons Protein-Protein Interactions

PAX interacting (with transcription-activation domain) protein 1. This gene is a member of the paired box (PAX) gene family and encodes a nuclear protein with six BRCT (breast cancer carboxy-terminal) domains. This protein plays a critical role in maintaining genome stability, condensation of chromatin and progression through mitosis. [provided by RefSeq, Jul 2008] (NCBI Entrez Gene Database, 22976)

Link: http://www.ncbi.nlm.nih.gov/gene/22976
Set type: interacting protein
Association: protein-protein associations from low-throughput or high-throughput protein-protein interaction data
Measurement: association by data aggregation

Genes (724):
A2M AAMP AASDHPPT ABCF1 ABCF3 ABRAXAS1 ACIN1 ACTB ACTL6A ACTR1A ACTR2 ADNP AFG2A AFG2B AHNAK ALYREF ANAPC1 ANAPC4 ANAPC5 ANAPC7 ANLN ANXA7 AP1B1 AP3B1 APBB1IP
API5 APP AQR ARAP1 ARCN1 ARF4 ARF5 ARFGEF2 ARHGEF1 ARHGEF2 ARID1A ASH2L ATM ATP1B1 ATP1B3 ATR ATRX AURKA AURKB BABAM1 BABAM2 BAZ1A BCAS2 BCL7C BCLAF1
BLM BRCC3 BRD8 BRIX1 BTAF1 BTBD16 BTBD6 BUB1 BUB1B BUB3 BZW1 BZW2 C2orf42 CABYR CAND1 CAPG CAPZA1 CAPZB CARMIL2 CATSPERG CBX8 CCDC88A CCNB1 CCNDBP1 CCNK
CCNT1 CCT2 CCT3 CCT4 CCT5 CCT6A CCT6B CCT7 CCT8 CD2BP2 CDC16 CDC20 CDC23 CDC27 CDC5L CDC73 CDK1 CDK12 CDK3 CDK9 CDKN2AIP CHD1L CHD3 CHD4 CHD7
CHD8 CHEK1 CHERP CHLSN CIAO2B CIRBP CKAP5 CLP1 CLTC CLU CNOT1 COMTD1 COPA COPB1 COPB2 COPE COPG1 COPG2 COPS3 COPS5 COPS6 CPNE3 CPSF1 CPSF2 CPSF3
CPSF4 CPSF7 CRIPAK CSE1L CSK CSNK2A1 CSNK2B CSTF3 CTNNA1 CTTN CUL1 CYB5R4 DCAF13 DCP1A DCTN1 DCTN2 DDX1 DDX17 DDX18 DDX19A DDX19B DDX21 DDX23 DDX39A DDX39B
DDX3X DDX41 DDX42 DDX46 DDX5 DDX52 DEPDC7 DHX15 DHX8 DHX9 DIAPH1 DIAPH3 DIDO1 DIS3L DKC1 DMAP1 DNAJA1 DNAJB11 DNAJC13 DNM1L DNM2 DOCK1 DOCK2 DPF2 DPY30
DRG1 DSP DYDC2 DYNC1H1 DYNC1LI2 DYNC2H1 EBNA1BP2 ECSIT EEF1A1 EEFSEC EFTUD2 EHD1 EHD4 EIF2S1 EIF2S2 EIF2S3 EIF3E EIF3G EIF3H EIF3I EIF3L EIF4A1 EIF4A3 EIF4G2 EIF5B
ELAVL1 EMD ENAH EP300 EPB41L3 EPPK1 EPS8L2 ERF ERH ETF1 ETV6 EXOC1 EXOC2 EXOC3 EXOC4 EXOC5 EXOC7 EXOSC10 EXOSC6 FAHD1 FANCI FASN FBLN5 FEN1 FERMT1
FHOD1 FIP1L1 FUBP1 FUCA1 FUS FYTTD1 G3BP1 G3BP2 GATAD2A GATAD2B GCLC GCN1 GEMIN4 GNA14 GPATCH4 GPKOW GSDME GSPT1 GTF2I GTF3C1 GTF3C2 GTF3C3 GTF3C4 GTF3C5 GTPBP4
GULP1 H1-10 H2AX H3C2 HBS1L HDAC1 HDAC2 HDLBP HELLS HIP1R HIRA HLTF HNRNPA0 HNRNPA1 HNRNPA2B1 HNRNPA3 HNRNPAB HNRNPC HNRNPD HNRNPF HNRNPH1 HNRNPK HNRNPLL HNRNPM HNRNPR
HNRNPU HP1BP3 HSP90AA1 HSP90AB1 HSP90B1 HSPA12A HSPA14 HSPA4L HSPA5 HSPA8 HSPB1 HSPD1 HTATSF1 IK ILF2 ILF3 ILK INTS1 INTS12 INTS13 INTS3 INTS7 IPO5 IPO9 IQGAP1
KDM1A KDM1B KDM6A KHDRBS1 KIF11 KIF21A KIF27 KIF2C KIF4A KIFBP KMT2B KMT2C KMT2D KPNA1 KPNA2 KPNB1 KRI1 KRR1 KTI12 LACTB LARP1 LARP7 LDHA LDHB LDLRAP1
LGALS3 LIMA1 LIMS1 LMNA LRRC40 LRRC47 LRWD1 LUC7L2 LYAR MAD1L1 MAGED2 MAP2K2 MAP2K3 MAP2K7 MAP4K4 MAPRE2 MAST1 MATR3 MBD3 MCM6 MDC1 MDN1 MED4 METTL13 MLH1
MLKL MOB4 MORF4L1 MORF4L2 MRE11 MRM3 MRPL33 MSH2 MSH6 MT2A MTA2 MTIF3 MVP MYH9 MYL12A MYO15B MYO1D NACC1 NBN NCAPD2 NCAPD3 NCAPG NCAPH NCOA6 NCOR1
NCOR2 NDC80 NELFB NELFCD NFIC NIBAN2 NIPBL NME4 NOL7 NOLC1 NOM1 NONO NOP14 NOP2 NOP9 NOS3 NPC2 NR2C2 NR2F2 NR2F6 NRF1 NSF NSUN5 NUCLEOLIN NUDC
NUF2 NUP153 NUP155 NUP37 NUPR1 OGA OLA1 ORC2 ORC3 OXSR1 PABPC1 PABPN1 PAGR1 PAK1 PAK4 PARP4 PARVA PARVB PAX2 PBRM1 PCBP2 PCF11 PCYT1B PDCD11 PDCD6IP
PDLIM7 PELO PELP1 PER1 PFKM PFKP PGAM5 PGGHG PGM1 PHAX PHB2 PHGDH PIAS1 PIAS2 PICALM PIK3R4 PKN2 PKP3 PKP4 PLCD1 PLEC PLK1 PLRG1 PML PNN
POGZ POLD1 POLE POLR1C POLR1E POLR2A POLR2E PPARG PPHLN1 PPIA PPIH PPP1CA PPP1CC PPP1R12A PPP2CA PPP2R1A PPP2R1B PPP2R5C PRDX6 PRKAG1 PRKDC PRMT5 PRPF19 PRPF40A PRPF6
PRPF8 PRPSAP1 PSMA6 PSMC1 PSMC2 PSMC3 PSMC4 PSMC5 PSMC6 PSMD1 PSMD11 PSMD12 PSMD13 PSMD2 PSMD3 PTBP1 PUF60 PUM2 PURA PWP1 RAB3GAP1 RAB3GAP2 RACGAP1 RACK1 RAD18
RAD21 RAD50 RAE1 RALY RANBP2 RANGAP1 RBBP5 RBBP7 RBM10 RBM14 RBM15 RBM17 RBM25 RBM39 RBM4 RBM45 RBMX RCOR1 RFC2 RFC3 RFC4 RFC5 RIF1 RING1 RIOK1
RNF2 RNF32 ROCK2 RPA1 RPL12 RPL13 RPL19 RPL22 RPL23A RPL3 RPL31 RPL36 RPL4 RPL7A RPL8 RPLP0 RPS14 RPS18 RPS19 RPS20 RPS25 RPS27A RPS3 RPS6KA4 RPS6KB2
RTCB RUVBL1 RUVBL2 S100A8 SART1 SCAMP5 SCCPDH SCYL2 SEC23B SEC31B SEH1L SEPTIN7 SEPTIN9 SETX SF3A1 SF3A3 SF3B1 SF3B2 SF3B3 SF3B4 SFPQ SH3GL2 SHOC2 SHROOM3 SKA3
SLC1A5 SMAD2 SMARCA2 SMARCA5 SMARCAD1 SMARCB1 SMARCC1 SMARCC2 SMARCD1 SMARCE1 SMC1A SMC2 SMC3 SMC4 SMCHD1 SMN2 SND1 SNRNP200 SNRNP40 SNRNP70 SNRPB2 SNRPD3 SNUPN SNW1 SNX3
SOX30 SPAG4 SPATA18 SPOUT1 SPTAN1 SPTBN1 SQSTM1 SRP19 SRP54 SRP68 SRP72 SRP9 SRPK1 SRRM1 SRRM2 SRSF1 SRSF10 SRSF11 SRSF2 SRSF3 SRSF4 SRSF5 SRSF6 SRSF7 SRSF9
SSB STAG1 STAU1 STOML2 STRAP STRN STRN4 SUGT1 SUPV3L1 SUZ12 SYMPK SYNCRIP TADA2A TAF12 TAF9 TAOK1 TARDBP TBL1XR1 TCN2 TCP1 TECR THOC1 THOC2 THRAP3 TIAL1
TLN1 TM2D3 TMEM120A TMPO TOX4 TP53 TP53BP1 TPM3 TRA2A TRA2B TRAP1 TRAPPC8 TRIM28 TRIP12 TRIP13 TRUB1 TSG101 TTK TUBA3E TUBA4A TUBB TUBB1 TUBB3 TUBB4B TUBG1
TUBGCP2 TUBGCP3 TUFM TWF1 U2AF1 U2AF2 U2SURP UBA5 UBE2M UBE2N UBE2Q1 UBL4A UCHL5 UIMC1 UMPS UNC45A UPF1 UPF2 USP39 USP48 UTY VASP VIM VPS33B VRK1
WAPL WDHD1 WDR18 WDR33 WDR48 WDR5 WDR82 WEE1 WIZ XAGE1B XPO6 XRCC6 XRN2 YBX1 YBX3 YTHDC2 YY1 ZBTB8A ZBTB8B ZNF251 ZNF280B ZNF326 ZNF622 ZNF638
